Organism: Rattus norvegicus
Source: Gene Ontology annotations
Aspect: molecular function
Evidence codes: IBA biological aspect of ancestor; IEA electronic annotation; ISO sequence orthology; ISS sequence or structural similarity

Genes annotated directly (13):
- Dkc1: enables, IEA; ISS; IBA; ISO
- Pus1: enables, IEA; ISS; ISO
- Pus10: enables, IEA; ISO
- Pus3: enables, IEA; ISO
- Pus7: enables, IEA; IBA; ISO
- Pus7l: enables, IEA; ISO
- Pusl1: enables, IEA
- Rpusd1: enables, IEA
- Rpusd2: enables, IEA; IBA; ISO
- Rpusd3: enables, IEA; IBA
- Rpusd4: enables, IEA; IBA; ISO
- Trub1: enables, IEA; ISS; ISS (part of tRNA modification; occurs in nucleus); IBA; 1 more
- Trub2: enables, IEA; ISS (part of tRNA modification; occurs in mitochondrion); IBA; ISO

GO term: pseudouridine synthase activity
Catalysis of the reaction: a uridine in RNA = a pseudouridine in RNA. Conversion of uridine in an RNA molecule to pseudouridine by rotation of the C1'-N-1 glycosidic bond of uridine in RNA to a C1'-C5.
Identifier: GO:0009982
Parent terms: is a intramolecular transferase activity
Child terms with annotated genes: tRNA pseudouridine synthase activity (10); rRNA pseudouridine synthase activity (2)
